Organism: Homo sapiens
Source: miEAA, TransmiR Transcription factors precursor

microRNAs (9):
hsa-mir-19a, hsa-mir-21, hsa-mir-22, hsa-mir-25, hsa-mir-302a, hsa-mir-302b, hsa-mir-302c, hsa-mir-302d, hsa-mir-302f

microRNA set: PTEN
